microtubule anchoring at centrosome
Canis lupus familiaris, Gene Ontology annotations

Any process in which a microtubule is maintained in a specific location in a cell by attachment to a centrosome.

Identifier: GO:0034454
Parent terms: is a microtubule anchoring at microtubule organizing center
Aspect: biological process
Evidence codes: IBA biological aspect of ancestor; IEA electronic annotation

Genes annotated directly (3):
- MAP1S (microtubule associated protein 1S): involved in, IEA
- PCM1 (pericentriolar material 1): involved in, IEA; IBA
- DCTN1 (dynactin subunit 1): involved in, IEA

Genes annotated directly: involved in, IBA; IEA (4):
- CCDC68 (coiled-coil domain containing 68)
- CEP19 (centrosomal protein 19)
- NIN (ninein)
- NINL (ninein like)
